Organism: Escherichia coli K-12
Source: Gene Ontology annotations
Aspect: molecular function
Evidence codes: IDA direct assay

Genes annotated directly (1):
- greB: enables, IDA PMID:8524809

GO term: transcription elongation factor activity
A molecular function that stimulates the elongation properties of the RNA polymerase during the elongation phase of transcription. A subclass of transcription elongation factors enable the transition from transcription initiation to elongation, while another class rescue stalled RNA polymerases.
Identifier: GO:0003711
Parent terms: is a transcription regulator activity
